# positive regulation of ion transmembrane transporter activity

Organism: Mus musculus
Source: miEAA, miRPathDB GO Biological process mature

microRNAs (3):
- mmu-miR-151-5p
- mmu-miR-1912-3p
- mmu-miR-16-5p
